Organism: Drosophila melanogaster
Source: Alliance of Genome Resources disease annotations
Evidence codes: IEA electronic annotation

Associated genes (6):
- Hdc (Histidine decarboxylase): implicated via orthology, IEA based on Hdc (Mmu); IEA based on HDC (Hsa)
- IRSp53 (Insulin receptor substrate 53 kDa): implicated via orthology, IEA based on BAIAP2 (Hsa)
- Dop2R (Dopamine 2-like receptor): marker via orthology, IEA based on Drd2 (Rno)
- DAT (Dopamine transporter): implicated via orthology, IEA based on Slc6a3 (Mmu)
- Ih (I[[h]] channel): implicated via orthology, IEA based on HCN4 (Hsa)
- v (vermilion): implicated via orthology, IEA based on TDO2 (Hsa)

Disease: Gilles de la Tourette syndrome
A tic disorder that is characterized by multiple physical (motor) tics and at least one vocal (phonic) tic present for more than a year.
Identifier: DOID:11119
Synonyms: chronic motor and vocal tic disorder; combined multiple motor and vocal tic disorder; Gilles de la Tourette's disease; Gilles De La Tourette's Syndrome; GTS; Guinon's disease
Parent terms: is a syndrome; is a tic disorder; is a basal ganglia disease; is a Nervous System Heredodegenerative Disorders
